Organism: Homo sapiens
Source: GenCC gene-disease validity submissions

Genes (4):
- ATP1A2 (ATPase Na+/K+ transporting subunit alpha 2): supportive (autosomal dominant, Orphanet) PMID:20301562
- CACNA1A (calcium voltage-gated channel subunit alpha1 A): supportive (autosomal dominant, Orphanet) PMID:20301562
- PRRT2 (proline rich transmembrane protein 2): supportive (autosomal dominant, Orphanet) PMID:22845787 PMID:23077016
- SCN1A (sodium voltage-gated channel alpha subunit 1): supportive (autosomal dominant, Orphanet) PMID:20301562

Disease: familial or sporadic hemiplegic migraine
Identifier: MONDO:0018925
